GO term: microtubule organizing center
Species: Candida parapsilosis CDC317
Database: Gene Ontology annotations
Description: An intracellular structure that can catalyze gamma-tubulin-dependent microtubule nucleation and that can anchor microtubules by interacting with their minus ends, plus ends or sides.
Identifier: GO:0005815
Synonyms: microtubule organising centre; MTOC
Parent terms: is a cellular anatomical structure; part of microtubule cytoskeleton
Child terms with annotated genes: equatorial microtubule organizing center (2); gamma-tubulin complex (3); spindle pole body (31); interphase microtubule organizing center (2)
Aspect: cellular component
Evidence codes: IEA electronic annotation

Genes annotated directly (2):
- CPAR2_204760 (uncharacterized protein): located in, IEA
- SPC98 (Spc98p): located in, IEA

Further genes annotated to more specific terms (31):
- BUB1 (protein kinase)
- BUB2 (Bub2p)
- CDC15 (serine/threonine protein kinase)
- CDC28 (cyclin-dependent serine/threonine-protein kinase)
- CDC5 (polo kinase)
- CKA1 (casein kinase 2 catalytic subunit)
- CLB2 (B-type cyclin)
- CMD1 (calmodulin)
- CPAR2_201100 (uncharacterized protein)
- CPAR2_201680 (coiled-coil domain-containing protein)
- CPAR2_202320 (centrin)
- CPAR2_214070 (dynein light chain)
- CPAR2_501415 (uncharacterized protein)
- CPAR2_600670 (uncharacterized protein)
- CPAR2_602210 (uncharacterized protein)
- CPAR2_703120 (uncharacterized protein)
- CPAR2_805780 (uncharacterized protein)
- DBF2 (serine/threonine-protein kinase)
- HRR25 (serine/threonine protein kinase)
- IQG1 (Iqg1p)
- KIN3 (serine/threonine protein kinase)
- MAD2 (spindle checkpoint protein)
- MOB1 (Mob1p)
- NUF2 (kinetochore-associated Ndc80 complex subunit)
- SEC2 (guanine nucleotide exchange factor)
- SEC4 (Rab family GTPase)
- SMT3 (SUMO family protein)
- SOG2 (Sog2p)
- TEM1 (Ras family GTPase)
- TUB4 (gamma-tubulin)
- VPS22 (ESCRT-II subunit protein)
